Organism: Xenopus tropicalis
Source: Gene Ontology annotations
Aspect: molecular function
Evidence codes: IBA biological aspect of ancestor; IEA electronic annotation

Genes annotated directly (2):
- scn1b: enables, IEA
- scn3b: enables, IEA

Genes annotated directly: enables, IBA (11):
rangrf fxyd1 LOC100496654 fxyd6 scn4b fgf14 snta1 fgf12 scn2b fgf13 fgf11

Further genes annotated to more specific terms (1):
- nedd4l (NEDD4 like E3 ubiquitin protein ligase)

GO term: sodium channel regulator activity
Binds to and modulates the activity of a sodium channel.
Identifier: GO:0017080
Parent terms: is a ion channel regulator activity
Child terms with annotated genes: sodium channel inhibitor activity (3)
